# PMC2883790__F2

Organism: Homo sapiens
Source: Harmonizome dataset PFOCR Pathway Figure Associations 2024
Set type: pathway
Association: protein-pathway associations extracted from figures in published literature
Measurement: association by literature curation

IGF-I activation of a signaling pathway to mTOR (Pathway Figure Optical Character Recognition, )

Genes (12):
- RAC1 (Rac family small GTPase 1)
- PDK1 (pyruvate dehydrogenase kinase 1)
- RHO (rhodopsin)
- TSC2 (TSC complex subunit 2)
- RICTOR (RPTOR independent companion of MTOR complex 2)
- TSC1 (TSC complex subunit 1)
- PI3 (peptidase inhibitor 3)
- PTEN (phosphatase and tensin homolog)
- EIF4E (eukaryotic translation initiation factor 4E)
- MLST8 (MTOR associated protein MLST8)
- MTOR (mechanistic target of rapamycin kinase)
- RHEB (Ras homolog, mTORC1 binding)

Study: PMC2883790
Link: https://pfocr.wikipathways.org/figures/PMC2883790__F2.html
